ARNTL2 (basic helix-loop-helix ARNT like 2)
Homo sapiens, ChEA3 tissue library, osteoblast

Content: genes co-expressed with the factor in samples of this tissue

Co-expressed genes (300):
DCK, AGPAT5, CHD1L, BZW1, RECQL, S100A10, LRRCC1, SEH1L, RALB, TAF9B, SANBR, UBR7, KNTC1, TUBGCP3, NRAS, CCDC15, ZNF367, RBL1, DTD1, C18orf54, USP1, RBBP9, DIAPH1, UCHL5, RBBP8,
POLA1, RMI1, SPIN4, TM4SF1, ZWILCH, ARPC1A, ASH2L, ALG10, C12orf56, NUP43, WDHD1, INIP, TRA2B, NOSTRIN, QNG1, MMS22L, SPDL1, GLYATL1, CBFB, TRDMT1, ATAD2, MZT1, HAUS2, CEP128, SGO2,
GTF2H3, SMS, SKA1, IFT56, ZBTB2, LGI2, CPAP, ERI1, ERI2, SMC2, C5orf34, BRI3BP, SORD, TCF19, CREB5, PWP1, UAP1, DCLRE1B, BRCA1, KRT15, DOK5, LRRC8C, SLFN11, EIF1AX, IWS1,
EMP3, SSX2IP, CEP135, CDCA2, RB1, FARSB, ITGA6, TPM3, SMC3, GSTCD, CFAP20DC, ZNF681, YWHAZ, FIGNL1, BRCA2, FIRRM, ZW10, GNE, SLC36A4, MRM2, DDX50, ME2, MSANTD3-TMEFF1, CCNE2, POLQ,
SERPINB8, XXBAC-BCX360G3.2, XXBAC-BPG554J19.2, XXBAC-BPG541D20.6, PAQR9, TIFA, SYNCRIP, PKIA, GLYATL1P2, EIF2S1, EXO1, CEP57L1, PI4K2B, API5, MYO10, TADA2A, DTL, TOPBP1, TICAM2, CENPK, ZNF724, HAUS3, MCUB, ERCC6L, RRM1,
GMFB, ZNF100, VDAC1, FBXO43, IPO11, RGS20, STAMBP, GNPNAT1, ACAA2, NCAPG, TXNDC2, RDM1, ADTRP, FBXO5, AC004381.6, FAM111B, STIL, NXT2, CDC5L, RHOA, SLF1, GLYATL2, DDIAS, NUP58, MCM8,
VDAC3, FBXO45, KLF10, ELOVL6, STAC2, NRIP3, UBE2K, ATP6V1E2, GNG2, NEFH, CIP2A, CCDC18, RNF138, CEP15, ZGRF1, TFDP1, LRRC40, RAD18, MTREX, POLR3F, DNAJB5, MTTP, RBM3, SUZ12, SEC23B,
SLC25A40, ODC1, ZMYND10, CCP110, ADGRG1, YWHAQ, SYTL3, WFDC3, DBR1, CNRIP1, PLAUR, ULBP3, YEATS4, THAP12, GNL2, MCM6, TUBB6, VDAC2, MSANTD3, S100A16, CTNNAL1, DARS1, DDX18, LIN9, PPP1R14C,
WIF1, ADAMTS4, NEMP2, SKA3, SMAP1, ERLIN1, EME1, HYLS1, GABBR2, ZNF730, BZW2, SHCBP1, RNF2, BUD13, FAF1, VTA1, ESR2, PRPS2, SIRT1, HLTF, RMI2, RAD51, DSN1, KIF15, INSYN2B,
PSMD12, TLCD3A, KIF24, SERTAD1, RTTN, CEP55, UBA6, CKAP2L, ESCO2, GNAI3, SRBD1, CSE1L, KBTBD11, GJC1, MTBP, HELLS, ZNF492, IFNWP19, NDUFB9P2, PRSS36, RP11-381E24.1, GJC2, RAD9B, CD44, TIMM21,
DLAT, RAD51AP1, PODXL, QSER1, E2F8, AGPS, SEPTIN10, FANCM, PAICS, LRRC42, PIGA, ESM1, PAK1, LIN54, HJURP, ZNF443, C1QL3, CLSPN, BRCC3, GEN1, C1QL1, MUC13, NAA50, OPN1SW, KRT33B,
NR3C1, UBE2N, SRSF7, CDK1, FANCA, PPP2CA, DONSON, WDR76, MBOAT1, MRPS6, TAF1B, LY6K, TRIP13, RRP15, CDC6, PIGU, ZNF107, MIS18A, KRT8P47, APAF1, CENPI, USP37, KATNAL1, MSH2, FSD1L
